ZNF23 (zinc finger protein 23)
Homo sapiens, ChEA3 tissue library, lung

Content: genes co-expressed with the factor in samples of this tissue

Co-expressed genes (300):
AC010547.9, RP4-665N4.4, AC007875.2, CLEC19A, NIPA2P1, MYH7, RP11-303G3.6, RP11-106M3.2, AGAP13P, BMS1P21, CELF6, BMS1P3, RP11-231C14.6, ANKRD20A17P, RP11-141C7.2, CYP2G1P, PFN1P4, CTD-2285G11.1, GRIFIN, AC073135.8, CICP6, RP11-508N22.9, TSSK2, XX-FW81066F1.2, ACSM5P1,
RP1-172H20.4, AC009120.3, GPR79P, CYP4A26P, AC018735.1, MED28P8, RP13-210D15.4, RP11-84A14.6, DEFB109B, HCG22, CLDN34, RP11-741G21.1, REG3G, RP11-402G3.5, RP11-481L19.3, FAM238A, ESRRAP2, MRPL35P3, RP13-228J13.10, RP11-131M6.1, OR6U2P, RP3-511B24.5, C11orf97, OR5BK1P, RP11-15B24.3,
BCRP1, IMPA1P1, LGALS9DP, OR8T1P, AC010642.2, OR2A42, RP11-613H2.1, TRIM26BP, AC055876.1, NUP210P3, ENPP7P4, RP11-481L19.2, RP11-113C12.4, CCL27, AC073464.7, CTC-312O10.2, RP11-795F19.5, AC131097.4, RP11-727A23.8, OR5E1P, OR10AB1P, GPAA1P1, RP11-672F9.1, PTP4A1P6, RP11-100G15.12,
AC007272.3, IFITM4P, RP11-477J21.2, RP11-346J10.2, OR5BT1P, OR52H2P, CCDC200, RP11-848G14.2, OR7E101P, OR2A1, FAM25BP, CTC-250P20.2, FAM74A3, AC004381.8, PLGLA, AC005041.11, OR6E1P, AGAP5, PLGLB2, KRT18P60, GS1-124K5.8, DPPA3P2, RP5-937E21.8, OR52V1P, OR5BA1P,
RP11-403I13.9, FXYD6-FXYD2, RHOXF1P1, CCDC196, RP11-690I21.3, ENPP7P5, RP11-644F5.15, LINC02881, COX7BP2, SEC22B, AC007283.4, AC005779.2, RPL23AP34, BP-2171C21.2, RP11-586K12.13, SPINK7, AQP2, SIGLEC22P, RP11-403I13.4, CSPG4P5, PDZK1P1, PFN1P6, RP13-210D15.9, RP11-605P22.1, PARGP1,
AC090774.2, ETDB, NCAPGP2, AL450992.6, FAM25A, PLG, PGBD4P3, RP11-505K9.4, FAM86FP, ENPP7P7, RP11-368M16.7, RP13-644M16.4, MEI4, WASHC2FP, RP11-1281K21.2, RP5-1173I20.1, LY6L, STRIP1, ANKRD18CP, MBL3P, ULK4P2, GOLGA8M, RP4-777O23.3, ZNF705A, BMS1P7,
RP11-192N10.2, RP11-182J1.14, PRSS51, YTHDF3, RP11-266K4.1, RP11-274B21.13, HNRNPA1P62, C14orf180, TAS2R12P, OR56B4, OOSP1, RP11-23J9.7, CR848007.2, RP11-166N6.3, RPS21P4, FAM151A, AC093063.2, RP11-686G8.1, TDH, ANKRD62P1, PPIEL, VPS11, RP11-403P17.5, KRT8P47, RP11-645C24.4,
SMIM10L2B, DPYS, AC243587.1, HMGN2P5, AC023908.1, RP11-752G15.4, RSU1P3, RP11-382B18.5, RP11-23J9.6, CYP4F25P, DNAJB13, RP11-343C2.9, CSPG4P13, SPAAR, RP11-1305N21.3, RP11-506K19.1, CDRT15, MRPS6P2, ADAM21, BMS1P4, DEFB109A, PCBP2P1, RP11-576N17.3, SPATA20P1, RP11-702H23.2,
SMURF2P1, PPP1R2P4, RP11-184J23.2, CTD-2649C14.1, LAP3, DPPA2P4, RP11-157L3.6, AC018804.6, RP11-794P6.2, RP11-111F5.5, HMGN2P15, PFN1P8, GKN3P, RP11-322N21.2, VENTXP6, TSSK1B, RP11-343C2.7, ACKR5, CFAP99, TUBA3E, PPP1R42, ZNF512, RP11-342A23.1, MYOT, UGT2B10,
MUC22, RP11-369J21.13, HMGN2P28, RBBP4P2, RP11-250H24.2, RP11-986G18.3, RPSAP41, PFN1P3, RNF186, HCG27, RP11-885B4.2, RP11-73B2.6, CYP4F29P, NR2E3, RP11-1280N14.3, RP11-346M5.1, TNNI3K, RP11-402G3.3, DEFB109D, RP11-440I14.4, ADAM20, RP11-340E6.1, HAND2, MBL1P, ENDOU,
RP11-77K12.5, RPL23AP11, RP11-551L14.8, RP11-419C5.2, HSD3BP5, AC213203.1, RP11-123K3.4, TRGV1, TMED11P, ENPP7P3, AC027682.1, TAT, GLUD1P6, CLCP1, CTD-2313N18.7, AC092835.2, PDE4DIPP4, OR6C68, LGALS17A, SAPCD1, AC092798.2, CYP4F60P, RPL23AP51, AL365273.1, UBE2Q2P11,
RP11-74M13.5, CDRT15P1, IGHE, AC114737.3, RP11-392E22.5, RP11-98L12.2, RP11-295P9.13, AC007389.1, AP005242.1, ADRB3, RP11-697N18.3, FAM91A3P, CTC-527H23.1, RP11-323I15.3, RPL13P6, GCSHP3, AC144568.4, HMGN2P38, LIAT1, CCDC180, GLUD1P2, LMO7DN, ENPP7P1, CTB-16J4.1, RP11-404P21.9
